Compounds and their targets, Probes & Drugs
Organism: Homo sapiens

VELUSETRAG: HTR4 (agonist; biochemical pActivity 7.9; cellular pActivity 8.3; drug target)
TD-2749: HTR4 (agonist; biochemical pActivity 8.1; cellular pActivity 8.3)
NARONAPRIDE: HTR4 (agonist; drug target)
REVEXEPRIDE: HTR4 (agonist; drug target)
GR 125487: HTR4 (antagonist; biochemical pActivity 10.25)
[11C]SB207145: HTR4 (antagonist; biochemical pActivity 8.6)
ML 10375: HTR4 (antagonist; biochemical pActivity 9.4)
PD242270: HTR4 (biochemical pActivity 6.06); DRD2 (biochemical pActivity 7.61)
BRL-25594: HTR4 (biochemical pActivity 6.63); DRD2 (biochemical pActivity 9.55)
BRL-20627: HTR4 (biochemical pActivity 6.9)
NORCISAPRIDE: HTR4 (biochemical pActivity 7.13); HTR3A (cellular pActivity 5.72)
PD128804: HTR4 (biochemical pActivity 7.4)
ICX5608979: HTR4 (biochemical pActivity 8.36)
PF-03382792: HTR4 (biochemical pActivity 8.41; cellular pActivity 8.73)
RQ-00000009: HTR4 (biochemical pActivity 8.89; cellular pActivity 9.3)
[11C]SB207145: HTR4 (biochemical pActivity 9.52); 5-HT4R (biochemical pActivity 10.1)
RS 116 0086: HTR4 (inverse agonist; biochemical pActivity 8.2)
RO 116 1148: HTR4 (inverse agonist; biochemical pActivity 9.1)
Renzapride: HTR4 (modulator)
LINTOPRIDE: HTR4 (modulator)
FABESETRON: HTR4 (modulator)
RS 57639: HTR4 (partial agonist; biochemical pActivity 8.9)
lysergic acid: HTR5A (agonist; biochemical pActivity 5.7); HTR1D (agonist; biochemical pActivity 8.9)
ISO-LSD: HTR5A (biochemical pActivity 5.7)
MSC-4381: HTR5A (biochemical pActivity 5.79); SLC16A3 (inhibitor; biochemical pActivity 9.0; cellular pActivity 7.5)
PD119509: HTR5A (biochemical pActivity 6.38)
PD121425: HTR5A (biochemical pActivity 8.28; cellular pActivity 8.28)
PD187116: HTR5A (cellular pActivity 5.55)
PD183289: HTR5A (cellular pActivity 6.05)
PD182327: HTR5A (cellular pActivity 6.09)
PD181108: HTR5A (cellular pActivity 6.18)
PD182160: HTR5A (cellular pActivity 7.62)
dihydroergocristine: HTR6 (antagonist; biochemical pActivity 7.2); ABCG2 (biochemical pActivity 4.93); ADRA1A (biochemical pActivity 8.31)
[3H]Ro 63-0563: HTR6 (antagonist; biochemical pActivity 8.3; cellular pActivity 7.9)
PRX-07034: HTR6 (antagonist; biochemical pActivity 8.4; cellular pActivity 8.4)
SB357134: HTR6 (antagonist; biochemical pActivity 8.5; cellular pActivity 8.56)
CERLAPIRDINE: HTR6 (antagonist; biochemical pActivity 8.89; cellular pActivity 8.89; drug target)
SB399885: HTR6 (antagonist; biochemical pActivity 9.0; cellular pActivity 9.14)
PF-05212377: HTR6 (antagonist; biochemical pActivity 9.29; cellular pActivity 9.28; drug target)
LANDIPIRDINE: HTR6 (antagonist; biochemical pActivity 9.7); HTR2A (antagonist)
